Factor: ADAR (adenosine deaminase RNA specific)
Species: Homo sapiens
Database: ChIP-Atlas target genes
Method: ChIP-seq peaks within 1 kb of the transcription start site, averaged over public experiments; at most 1,000 genes are listed

Genes ranked by mean peak score (10):
- RPS29 (ribosomal protein S29)
- BBC3 (BCL2 binding component 3)
- NAT10 (N-acetyltransferase 10)
- ZFP69 (ZFP69 zinc finger protein)
- ST3GAL3 (ST3 beta-galactoside alpha-2,3-sialyltransferase 3)
- DICER1 (dicer 1, ribonuclease III)
- SP7 (Sp7 transcription factor)
- CPEB1 (cytoplasmic polyadenylation element binding protein 1)
- ITGB3 (integrin subunit beta 3)
- ARHGAP26 (Rho GTPase activating protein 26)
